rRNA (cytosine-N4-)-methyltransferase activity
Xenopus tropicalis, Gene Ontology annotations

Catalysis of the reaction: a cytidine in rRNA + S-adenosyl-L-methionine = an N(4)-methylcytidine in rRNA + H+ + S-adenosyl-L-homocysteine.

Identifier: GO:0071424
Parent terms: is a N-methyltransferase activity; is a rRNA (cytosine) methyltransferase activity
Aspect: molecular function
Evidence codes: IBA biological aspect of ancestor

Genes annotated directly (1):
- mettl15 (methyltransferase 15, mitochondrial 12S rRNA N4-cytidine): enables, IBA
